Organism: Homo sapiens
Source: Harmonizome dataset ESCAPE Omics Signatures of Genes and Proteins for Stem Cells
Set type: PubMedID
Association: gene-PubMedID associations by PubMedID of publication reporting gene signature
Measurement: association by data aggregation

Positive association (1521):
AADAT, ABAT, ABCA4, ABCC8, ABCD2, ABCG1, ABCG4, ABCG5, ABHD14B, ABHD15, ABHD3, ABI3, ABTB3, ACAA2, ACKR2, ACKR3, ACKR4, ACKR5, ACP3, ACSL3, ACSL5, ACSS1, ACTA1, ACTA2, ACTG2,
ADAMTS12, ADAMTS16, ADAMTS17, ADAMTS2, ADAMTS5, ADAMTS7, ADGRG6, ADORA1, ADRA2B, ADSS1, AFAP1, AFAP1L2, AGGF1, AGO4, AHR, AHRR, AIFM3, AIRN, AKAP5, AKAP6, AKR1C4, ALCAM, ALOX12P2, ALOX15, ALPG,
ALPK1, AMFR, AMIGO2, AMOT, AMY2B, ANGPT1, ANK3, ANKRD1, ANKRD2, ANKRD33B, ANKRD50, ANKS1B, ANKS6, ANO5, ANTXR1, ANTXR2, ANXA11, ANXA4, ANXA5, AOPEP, AP3B2, APBA3, APBB1, APH1B, APOBEC2,
APP, AREG, ARHGAP18, ARHGAP24, ARHGAP29, ARHGAP6, ARHGEF16, ARHGEF26, ARHGEF40, ARHGEF6, ARID3A, ARL4C, ARMCX3, ARMCX6, ARPP21, ARRB1, ARSB, ARSI, ARSJ, ASB10, ASB4, ASCL1, ASGR1, ASPA, ASPRV1,
ATG10, ATOH8, ATP1A2, ATP2A1, ATP2B2, ATP2C2, ATP6V0A4, ATP8A1, AURKC, B2M, B3GALT1, B3GNT8, B4GALT4, BACE2, BACH2, BAG3, BAHD1, BAIAP2L1, BARX1, BCAN, BCL2L1, BCL7C, BGLAP, BHMT2, BIK,
BIN1, BMP7, BRDT, BRSK2, BSN, BTBD17, BTG1, BTG2, BTLA, BTN1A1, BTRC, C11orf16, C11orf52, C19orf12, C1orf216, C1QL3, C1R, C2CD4C, C2CD4D, C3AR1, C3orf52, C3orf70, C5orf52, C8orf34, CA7,
CABP2, CACNA1G, CACNA1H, CACNA2D3, CACNG6, CADPS, CALCR, CALCRL, CALD1, CALML3, CAMK2D, CAMK2N1, CAMKK1, CAP2, CARD11, CARD19, CASP6, CASP7, CASR, CASTOR2, CBFA2T2, CBFA2T3, CCDC136, CCDC149, CCDC180,
CCDC198, CCDC38, CCDC68, CCDC82, CCL2, CCND2, CCNG2, CCR7, CD164L2, CD200R1L, CD27, CD274, CD40, CD44, CD82, CD99L2, CDA, CDC14A, CDC25B, CDC42EP1, CDC42EP5, CDH11, CDH13, CDH20, CDH3,
CDH9, CDHR1, CDHR5, CDK15, CDKL1, CDKN1A, CDX2, CEBPA, CELF2, CELF3, CEND1, CEP112, CFAP299, CFAP300, CFC1, CGNL1, CHDH, CHGB, CHL1, CHN2, CHP2, CHRD, CHRDL1, CHRNA4, CHRNB1,
CHST11, CHST15, CHST2, CHSY3, CIB2, CIDEA, CITED4, CLCN4, CLDN1, CLDN10, CLDN11, CLDN23, CLDN3, CLDN5, CLEC12A, CLEC2D, CLEC2L, CLIC1, CLIC5, CLIC6, CMPK2, CMTM8, CNIH3, CNRIP1, CNTN1,
COBLL1, COL11A1, COL14A1, COL16A1, COL23A1, COL24A1, COL4A5, COL5A2, COL6A3, COL7A1, COLEC12, COMP, CORO2A, COTL1, CPE, CPLX2, CPLX3, CPLX4, CPM, CPVL, CPXM2, CRABP2, CRB2, CREB3L2, CREM,
CRIP1, CRISPLD1, CRTC3, CRYBA1, CRYBA2, CRYGB, CRYM, CSGALNACT1, CSRP3, CST3, CTDSPL, CTIF, CTSH, CTTNBP2, CUBN, CUEDC1, CXCL10, CXCL11, CXCL12, CYB5R2, CYBA, CYFIP2, CYP19A1, CYP1B1, CYP27A1,
CYP2J2, CYP39A1, CYP4A22, CYP4F8, CYP4V2, CYP4X1, CYP51A1, DAB2, DAB2IP, DAPK2, DAPL1, DBNDD1, DCLK1, DCLK3, DDAH1, DDAH2, DDHD1, DDIT4, DDR1, DENND1C, DENND2D, DERL3, DHRS3, DHRS7, DKK1,
DKK3, DKKL1, DLG3, DLL1, DLL3, DLL4, DLX1, DLX2, DLX3, DLX6, DMKN, DMPK, DMRT2, DMRT3, DMRTA1, DMRTA2, DNAAF9, DNAH1, DNAJC6, DNER, DOC2A, DOCK11, DOK4, DOK7, DPYSL2,
DRAM2, DSC2, DSCAM, DSCC1, DSPP, DTX3L, DTX4, DUSP10, DUSP26, DUSP8, DYDC2, DYNC1I1, DZIP1L, E2F2, EAF2, ECI2, EDNRA, EFCAB11, EFEMP1, EFNA1, EFNB1, EHF, EIF4E3, ELAPOR2, ELF1,
ELFN1, ELL3, ELOA, ELOVL7, EML1, EMP2, EMX1, ENDOD1, ENTREP2, EPHA4, EPHA7, EPHB1, EPHB2, EPHX3, EPHX4, EPS8L2, ERAP1, ERG, ERRFI1, ESM1, ESPN, ESX1, ETS1, EVA1B, EVI5L,
EVX1, EXOC3L4, EXTL2, EYA2, FABP12, FABP4, FABP7, FADS2, FAHD2A, FAM110A, FAM110C, FAM131A, FAM135B, FAM13A, FAM171B, FAM221A, FAM50B, FARP1, FBXL12, FBXL20, FBXO32, FBXO43, FCGR2A, FDFT1, FDPS,
FES, FGF14, FGF22, FGF5, FGFBP3, FGFR2, FHDC1, FHIP1A, FHL2, FLACC1, FLNC, FLRT1, FLRT3, FLT3LG, FLVCR2, FMN2, FNDC5, FOXA2, FOXC1, FOXD1, FOXD4, FOXF2, FOXL2, FRAS1, FREM2,
FREY1, FRK, FRMD6, FRMD7, FRMPD1, FRZB, FSTL5, FURIN, FUT4, FUT8, FXYD1, FXYD7, FYB2, FZD1, G0S2, GABRA1, GABRA3, GABRR1, GAD1, GADD45B, GAL3ST4, GALK1, GALNS, GALNT12, GALNT18,
GALR2, GATA2, GATA6, GATD3, GBE1, GBP1, GBP2, GBP3, GBP6, GCGR, GCM2, GDF10, GDF11, GFI1B, GGT7, GGTA1P, GJA4, GJB1, GJB3, GJD2, GLIPR2, GLIS2, GLRX, GMNN, GNAI2,
GNAS, GNAZ, GNB4, GNG10, GNG12, GNG8, GNGT2, GPAT3, GPC1, GPC2, GPM6A, GPR20, GPR37L1, GPR83, GPR85, GPRC5A, GPRC5B, GPRC5C, GPRIN1, GPSM1, GPX8, GRAMD1C, GRAMD2B, GRB7, GREB1,
GRID2, GRIFIN, GRIK4, GRIN1, GRIN2C, GRIN3A, GRINA, GRIP1, GRK3, GSDME, GSE1, GSN, GSTM1, GSTM2, GSTM3, GSTM5, GUCY1B1, GULOP, GULP1, GYS2, GZMM, HAND1, HAS3, HBE1, HEBP2,
HECW1, HEPH, HERC3, HERC5, HES1, HES5, HES6, HEYL, HHAT, HHIPL1, HID1, HIPK2, HIVEP2, HK1, HKDC1, HLA-G, HMCN1, HMGB3, HMGCR, HMGCS1, HMGN3, HMGN5, HNMT, HOMER2, HOXB1,
HOXB8, HOXC4, HRC, HRH3, HS6ST2, HS6ST3, HSBP1L1, HSD17B6, HSH2D, HSPA12A, HSPA12B, HSPB2, HSPB3, HTR1F, HTR3A, ID1, ID2, ID3, ID4, IDNK, IDO1, IFI27L1, IFI35, IFIH1, IFIT1,
IFNAR1, IFNGR2, IFT43, IGDCC4, IGF1R, IGF2-AS, IGF2BP1, IGFBP1, IGFBP5, IGFBPL1, IGSF1, IHO1, IL10RA, IL10RB, IL12RB1, IL15, IL15RA, IL17RB, IL17RC, IL18, IL1RAP, ILDR2, INHA, INKA1, INPPL1,
INSIG1, INSL6, INSR, IRF1, IRF2, IRGM, IRS1, IRX1, IRX2, IRX3, IRX4, IRX5, ISG15, ISL1, ISOC2, ITGA9, ITGAM, ITGB1, ITGB8, ITGBL1, ITIH5, ITLN1, ITM2B, ITPKB, JADE3,
JAK2, JAKMIP1, JAKMIP2, JAM3, KALRN, KANK1, KCNA1, KCNA5, KCNA6, KCNC1, KCNE3, KCNE5, KCNH2, KCNH8, KCNJ14, KCNK1, KCNMB1, KCNMB4, KCNQ3, KCNQ4, KCNT1, KCP, KDM1B, KIAA0040, KIAA0513,
KIAA1755, KIF1A, KIF21A, KL, KLF13, KLF7, KLHDC7A, KLHL13, KLHL21, KLHL3, KLHL40, KLHL7, KLK13, KLK3, KLK5, KRT12, KRT16, KRT17, KRT18, KRT20, KRT27, KRT28, KRT6A, KRT7, KRT73,
KRT79, KRT8, KRT9, KTN1, L3MBTL3, LAG3, LARGE2, LATS2, LAYN, LBH, LDAF1, LDHB, LEFTY1, LETM2, LETMD1, LFNG, LGALS12, LGALS3BP, LGR5, LHFPL1, LHPP, LHX1, LHX2, LILRB4, LIMA1,
LINGO4, LIPG, LIX1, LMAN1L, LMO1, LMO2, LOC102723903, LOC389895, LOC728392, LORICRIN, LOX, LRIG1, LRP4, LRRC15, LRRC18, LRRC38, LRRC4, LRRC8C, LRRFIP1, LRRIQ1, LRRK2, LRRN1, LRRN4, LRTM2, LSP1,
LTB, LTC4S, LURAP1L, LXN, LY6G6E, LYPD1, LYPD3, LYPD6, LYPD6B, LZTS2, MACC1, MACROD2, MAF, MAFB, MAGED2, MAN1C1, MANSC4, MAP2, MAP4K5, MAP7D1, MAPK4, MAPK8IP1, MARVELD2, MAST4, MAT1A,
MBNL3, MBP, MDFIC, ME3, MED12, MED14, MEF2D, MEGF6, MEI1, MEX3B, MFAP2, MFHAS1, MFNG, MFSD6, MGARP, MGAT4A, MGAT4C, MGAT5, MGST1, MIAT, MICAL2, MINAR1, MINDY2, MISP, MLKL,
MLPH, MMD, MMP15, MMP25, MNX1, MOBP, MOCOS, MOGAT1, MOGAT2, MORC4, MOSPD1, MPDZ, MPI, MPP4, MPPE1, MPPED2, MRC2, MRGPRE, MSMO1, MST1R, MSX1, MSX2, MT4, MUC13, MUSTN1,
MVB12B, MX2, MXD4, MYADML2, MYO18A, MYO18B, MYO3A, MYOM2, MYOZ1, NAAA, NAALAD2, NALCN, NALF1, NAP1L2, NAP1L5, NAV1, NBEAL1, NBL1, NCF2, NCKAP1, NEDD9, NEIL3, NFATC4, NFKBIA, NFKBIZ,
NGB, NINJ1, NINL, NIPAL2, NKAIN4, NKD1, NLRP4, NME2, NME5, NMI, NNT, NOD2, NOL3, NOL4, NOS1AP, NOXA1, NPC1, NPTX1, NQO2, NR1H3, NR1I3, NRARP, NRCAM, NRK, NSG1,
NSG2, NSMF, NTM, NTNG1, NTNG2, NTRK3, NUAK1, NUDT7, NXN, NXPE3, NXPE4, NXT2, OAS1, OAT, OBSL1, OC90, OGFR, OLFM1, OLFML2A, OLFML2B, OPN3, OPRK1, OPTN, OR4M1, OSBPL10,
P3H2, PABPN1L, PACSIN3, PAIP1, PAK1IP1, PAK3, PAK5, PALMD, PAQR4, PAQR5, PAQR6, PARM1, PARP12, PARP14, PARP3, PARP4, PARP9, PATJ, PATL2, PAX3, PBX3, PCBD1, PCDH18, PCDH19, PCDH20,
PCDHAC2, PCDHB11, PCDHB12, PCDHB15, PCLAF, PCLO, PCP4L1, PCSK2, PDE1C, PDE2A, PDE4B, PDE5A, PDGFRB, PDHX, PDLIM3, PDLIM4, PDPN, PDZK1, PDZRN3, PDZRN4, PELI2, PENK, PER2, PFKFB3, PFKM,
PFN3, PGAP1, PHACTR3, PHC2, PHF19, PHLDB2, PHLPP1, PID1, PIGP, PINK1, PIP5KL1, PIRT, PITX1, PKD2L1, PKIB, PKNOX2, PLA2G12B, PLAAT1, PLAC1, PLAG1, PLBD1, PLCXD3, PLD1, PLEKHA1, PLEKHG1,
PLEKHG2, PLEKHG3, PLEKHH3, PLEKHN1, PLEKHO1, PLET1, PLIN2, PLIN3, PLK3, PLPP3, PLPP5, PLPP7, PLPPR4, PLS3, PLSCR3, PLSCR4, PLXNA2, PLXNB3, PLXND1, PM20D2, PMEPA1, PMP22, PNMA8B, PODN, POFUT4,
POU6F1, PPHLN1, PPM1E, PPP1R16B, PPP2R2B, PPP3R2, PPT2, PRDM1, PRDM6, PRDM8, PREX1, PRICKLE2, PRKACB, PRKAR1B, PRKCB, PRKG1, PRKRA, PRND, PROC, PROM1, PROX1, PRR19, PRRT4, PRSS12, PRSS8,
PRTG, PRUNE2, PRXL2A, PSD3, PSMA1, PSMB10, PSMB8, PSMB9, PSME1, PSME2, PTGES3L, PTGR1, PTN, PTPN13, PTPN18, PTPN9, PTPRB, PTPRM, PTPRT, PXDC1, PXYLP1, PYGB, PYGL, PYY, QPRT,
QRICH2, RAB13, RAB19, RAB3B, RAB9B, RABGAP1L, RAI1, RAMP2, RAP1GAP2, RAPGEF5, RASD1, RASGEF1A, RASGRF1, RASGRP1, RASL10A, RASL10B, RASSF2, RASSF4, RASSF5, RAX, RBM20, RBMY1A1, RBP1, RCBTB2, RCN1,
RCN2, RDH8, REC114, REEP5, REL, REM2, REP15, RESP18, RFLNA, RFLNB, RGCC, RGMA, RGMB, RGS10, RGS14, RGS16, RGS17, RGS2, RGS3, RGS7, RGS8, RHBDL3, RHOBTB1, RHOJ, RHOQ,
RHOU, RHPN2, RILP, RIPOR1, RLN1, RMDN1, RNASEL, RNF103, RNF112, RNF122, RNF135, RNF180, RNF182, RNF213, ROM1, ROR1, ROR2, RORA, RORC, RP2, RPL22, RRAD, RRAGB, RSAD2, RSPO1,
RTL8B, RTN1, RTN3, RTN4RL1, RTP4, RUNDC3A, S100A16, SAA2, SAA3P, SACK1B, SACK1E, SACK1F, SAPCD1, SCD, SCG5, SCN2A, SCN2B, SCN4B, SCNN1A, SCRN1, SCT, SCUBE3, SCX, SDC2, SEL1L3,
SELENOM, SELENON, SELENOP, SELENOV, SEMA3E, SEMA3F, SEMA4C, SEMA5A, SEMA5B, SENP7, SEPHS1, SERINC5, SERPINH1, SERTAD4, SERTM1, SESN1, SESN3, SEZ6, SFI1, SFXN4, SFXN5, SGCB, SGCE, SGK3, SGPP2,
SH3BGR, SH3BGRL, SH3BGRL2, SH3GLB1, SH3RF2, SHANK2, SHB, SHD, SHE, SHISA2, SHISAL1, SHROOM1, SIGLEC5, SIK2, SIRPA, SLAIN1, SLC10A4, SLC15A2, SLC16A11, SLC16A4, SLC16A7, SLC16A9, SLC18A2, SLC18B1, SLC19A3,
SLC1A2, SLC22A15, SLC22A17, SLC22A23, SLC22A3, SLC25A24, SLC25A53, SLC27A2, SLC28A2, SLC2A1, SLC2A10, SLC2A6, SLC31A2, SLC35G2, SLC37A2, SLC38A3, SLC39A5, SLC40A1, SLC43A1, SLC44A2, SLC44A3, SLC45A2, SLC46A3, SLC49A3, SLC5A5,
SLC5A7, SLC60A2, SLC6A11, SLC6A13, SLC6A4, SLC7A10, SLC7A8, SLC7A9, SLC8A1, SLC9A7, SLC9A9, SLCO4C1, SLIT2, SLTM, SMAD3, SMAD6, SMIM24, SMIM5, SMOC2, SMPD1, SMPDL3A, SNAI1, SNAI2, SNAI3, SNCA,
SNN, SNORC, SNPH, SNX9, SOAT1, SOBP, SOCS1, SORCS2, SORT1, SOX17, SOX18, SOX9, SP8, SPATS2L, SPEG, SPHKAP, SPINK2, SPO11, SPOCK1, SPOCK3, SPON1, SPP1, SPPL2A, SPRN, SPSB4,
SPTB, SQOR, SRGAP3, SRGN, SRPK3, SRRM4, SSH1, SSPOP, ST3GAL1, ST6GAL1, ST8SIA2, ST8SIA4, STARD4, STAT1, STAT5B, STK32B, STK32C, STK33, STK39, STMN3, STMN4, STX7, STXBP1, STXBP5, STYXL1,
SVOPL, SYCP3, SYNC, SYNE1, SYNE2, SYNPO2L, SYT13, SYT16, SYTL2, SYTL3, TAAR8, TAC4, TACR2, TAFA4, TANC2, TAP1, TAP2, TAPBP, TAPBPL, TAX1BP3, TBC1D30, TBC1D8, TBX3, TBX4, TBX6,
TCAF1, TCEAL5, TCEAL9, TCF12, TCF21, TCIRG1, TCP11X2, TDRD6, TDRD7, TDRKH, TEAD2, TES, TEX26, TFAP2A, TFAP2B, TFAP2C, TFEC, TGFB1, TGFB1I1, TGFB2, TGFBR2, TGFBR3, THBD, THSD4, THSD7A,
TIAM2, TIE1, TINAGL1, TIPE1, TLCD2, TLCD3A, TLCD3B, TLE3, TM6SF1, TM7SF2, TMBIM1, TMC7, TMCC3, TMEM100, TMEM117, TMEM119, TMEM130, TMEM132E, TMEM145, TMEM154, TMEM178B, TMEM181, TMEM184A, TMEM200A, TMEM213,
TMEM243, TMEM25, TMEM278, TMEM35A, TMEM38A, TMEM45B, TMEM47, TMEM50B, TMPRSS2, TMTC4, TNFAIP8, TNFRSF11B, TNFRSF13C, TNNC1, TNNC2, TNNI2, TNNT1, TNNT3, TNS1, TNS4, TOX3, TP63, TPBG, TPH1, TPRG1,
TRAF6, TRIL, TRIM14, TRIM21, TRIM34, TRIM5, TRIM62, TRMT2B, TRMT9B, TRPA1, TRPC1, TRPC3, TRPM6, TSC22D3, TSPAN12, TSPAN14, TSPAN18, TSPO, TTC12, TTC21B, TTC39A, TTC7A, TTC9B, TTLL7, TUBA1A,
TUBA8, TUBB3, TUBB6, TUBG2, TULP4, TXLNB, UBA2, UBA7, UBASH3B, UBE2K, UBE2L6, UBE2QL1, UGDH, UGGT2, UGT1A5, ULK2, UNC5B, UNC79, UNC93B1, UPK3A, UPK3BL1, URGCP, USP18, USP2, USP25,
USP29, USP43, USP46, USP53, VAMP8, VASN, VAT1L, VAV2, VAV3, VAX1, VEZF1, VGLL2, VGLL3, VLDLR, VSIR, VSTM2L, VSTM5, VSX2, VWA1, VWA5A, VWA5B2, VWDE, WDFY4, WFIKKN2, WHRN,
WLS, WNT10A, WNT10B, WNT16, WNT2, WNT5B, WNT6, WNT8A, WWTR1, XAF1, XKR4, YAF2, YPEL3, YPEL5, ZBTB10, ZBTB18, ZBTB4, ZBTB44, ZC3HAV1, ZC3HAV1L, ZCCHC12, ZCCHC24, ZDHHC14, ZDHHC19, ZDHHC2,
ZDHHC9, ZEB2, ZFAND3, ZFAND4, ZFP36L2, ZFPM1, ZIC2, ZIC4, ZIC5, ZMIZ1, ZMYND8, ZNF202, ZNF3, ZNF334, ZNF467, ZNF503, ZNF521, ZNF608, ZNF667, ZNF672, ZYG11A

Negative association (586):
A2M AASS ABCA1 ABCA13 ABCB1 ABCB5 ABCC12 ABCC4 ABL2 ACP6 ACSBG2 ACTL7B ADAM22 ADAM23 ADAMTSL5 ADGRD1 ADGRF5 ADGRG4 ADHFE1 ADIPOQ ADM2 AEBP2 AIRE AK7 AKAP14
AMPD3 ANG ANKK1 ANO2 ANPEP ANXA1 ANXA10 AOAH AP1S2 APLN APLP1 APOD APOL2 APOL6 APOM AQP3 AQP9 ARC ARID5B ARK2C ARL4A ARMC2 ASB16 ASCL2 ASXL3
ASZ1 ATOH1 ATP12A ATP13A4 ATP1A4 ATP2B3 ATP4A AVPI1 AVPR1A B4GALNT4 BCAM BCL11A BCL2L15 BCL3 BDH2 BMP8A BMP8B BNIP3 BNIP5 BRME1 BST1 BTBD19 C10orf53 C11orf65 C16orf46
C17orf67 C1QL2 C1QTNF9 C21orf91 C22orf15 C2CD4A C4A C4B C8A C8orf88 C9orf152 CA8 CABP1 CABS1 CACNG4 CACNG8 CAGE1 CALR3 CASP4 CASQ1 CASQ2 CAV1 CBLC CBLN2 CBX2
CCDC112 CCDC39 CCDC70 CCDC87 CCDC97 CCL20 CCR6 CD207 CD37 CD38 CD68 CD96 CDH2 CDRT4 CDS1 CDYL2 CEACAM1 CEACAM20 CFAP144P1 CFAP161 CFAP184 CFAP276 CFAP43 CFAP45 CFAP69
CFAP91 CHAC1 CHD5 CHRNA9 CHST13 CHST5 CIART CIMAP2 CIMAP3 CLCA3P CLCNKB CLMB CLMP CLNK CLPS CLSTN2 CLTB CMAHP CMBL CMKLR2 CNBD2 CNGA3 CNKSR2 CNNM1 CNTFR
COBL COL13A1 COL18A1 COL27A1 COXFA4L2 CPB2 CPN1 CPS1 CPT1A CRCT1 CREBRF CRIP3 CRLF1 CSAD CSPG5 CTH CTSS CTXN3 CXCL5 CYP11A1 CYP2B6 CYP2S1 CYP2U1 CYP4F12 CYSLTR1
CYSLTR2 CYSRT1 DAAM2 DAPP1 DCSTAMP DDC DDX3Y DEFA1 DEFA3 DEFA4 DEFA6 DEFB119 DGKE DGLUCY DHRS2 DLK1 DNAAF19 DNAH6 DNAJC11 DNMT3L DOCK5 DPF3 DPP4 DPYS DRC2
DSCAML1 DYRK4 EBF1 EBF4 EDN1 EDN2 EFCAB10 EFHD1 EHMT2 ELAPOR1 ELAVL4 EMILIN3 EMP1 EN2 ENAH ENC1 ENO3 EPHA2 EPOP ERAS EREG ERICH2 ETNK2 ETV4 ETV6
EXT1 F2R FAM169A FANCD2OS FANCF FBXO36 FBXW9 FCGR2B FCN1 FEM1A FEZ1 FGF1 FGF10 FGF17 FGF4 FGL2 FHL1 FJX1 FMNL2 FN1 FNBP1 FNDC10 FNDC7 FOLR2 FOXD3
FOXJ3 FOXP4 FRMD4A FRRS1 FTHL17 FUT9 FXYD2 FXYD4 FZD10 FZD9 GABBR1 GABRA2 GALNT6 GBX1 GBX2 GDF1 GDF15 GFOD1 GFPT2 GFRA3 GGNBP1 GGT1 GGT6 GIP GJB2
GLDC GLI1 GLS GNA14 GNG13 GNG4 GNG7 GPA33 GPC4 GPR160 GPR21 GPR6 GRIN3B GRM6 GSG1 H2AC13 H2BC17 H2BC8 H4C11 H4C12 HAP1 HAS1 HCK HES2 HES3
HHEX HHIP HIC1 HIGD1C HIPK1 HLF HMCES HMCN2 HORMAD1 HOXA10 HOXA2 HOXB13 HOXC11 HOXC12 HOXC13 HOXD1 HOXD13 HR HSF2BP HSPB1 ICAM1 ICOSLG IER3 IFITM5 IGIP
IL10 IL22 IL27RA ILDR1 INHBB INPP4B INSM1 IQGAP2 IRAK3 IRF2BPL ITGA8 ITGAL ITGB7 ITPK1 ITPKA JAG2 JAM2 JARID2 JCAD JSRP1 KCNAB2 KCND2 KCNK5 KCNQ2 KCTD16
KCTD19 KCTD8 KHDC3L KIAA0408 KIF13B KIF9 KIFC3 KIRREL2 KLF2 KLF5 KLF9 KLHL41 KNG1 L1TD1 LAMA1 LAMC1 LAPTM5 LCAT LCTL LEF1 LGALS3 LGALS7 LHX5 LIFR LIN7B
LIPH LOC100132146 LOC728763 LONRF2 LONRF3 LRCOL1 LRGUK LRRC2 LRRN2 LTB4R LTBP4 LYL1 MAB21L4 MANBA MAP3K9 MAPT MASTL MATN3 MDH1B MEIOB MEIS2 MEOX2 MESP1 MFRP MGMT
MKRN2OS MLANA MLLT6 MME MMP11 MMRN2 MORN3 MPHOSPH9 MRAS MRC1 MS4A14 MS4A5 MS4A6A MS4A7 MTUS1 MYBPC2 MYC MYL11 MYL7 MYO1F MYO1G MYRF NANOS1 NANOS3 NAPSA
NCAM1 NCOA3 NEFH NEFL NEUROD1 NEXMIF NF2 NFIB NFKBID NID1 NKX2-3 NKX2-4 NKX2-6 NKX2-8 NKX6-3 NLRC3 NLRC4 NMNAT3 NOBOX NOS1 NOTCH4 NPHS1 NPR3 NPTXR NR0B1
NR1D1 NR4A1 NR5A2 NRGN NRP2 NT5E NTN1 NUP210 NUP42 NYX OAS2 OLIG1 OLIG3 ONECUT1 OR10A5 OR2M3 OR8D4 OSM OTOG OTOP1 OVOL1 OVOL3 P2RY1 P2RY6 PADI2
PALM2AKAP2 PAPOLB PAQR9 PAX6 PAX8 PCDH17 PCDH8 PCDHA3 PCDHGB2 PCOLCE2 PCSK6 PCYT1B PDE4D PDHA2 PDYN PDZD2 PDZD4 PERP PFN4 PGK2 PHC3 PHEX PHLDA1 PIERCE1 PIGL
PIGZ PIM1 PIM3 PIP5K1A PIWIL2 PLA1A PLA2G10 PLAUR PLEK PLEKHA4 PLEKHA7 PLEKHH1 PLEKHS1 PLPPR5 PLTP PLXNA4 PNCK POLR3GL PORCN POU4F2 POU4F3 PPARGC1B PPM1J PPP1R14A PPP1R36
PPP1R9B PRIMA1 PROK2 PROSER1 PRRG4 PRSS35 PRSS47P PRSS56 PSMA8 PTCH2 PTCHD1 PTGDR PTPN7 PTPRK PVT1 PXT1 PZP RAB17 RANBP3L RAPGEF4 RARG RASA4 RBKS RCC2 REEP6
RERG REST RFX4 RGS11 RIPPLY1 RLBP1 RNF125 RNF222 RNF32 RNF39 ROBO3 ROBO4 RPGRIP1 RPL10L RPL3 RPP25 RPTN RSPH4A RTP3 RXFP1 RXRG RYR2 SAMD12 SAXO1 SCARB2
SCGB3A1 SCN3A SEMA3A SESN2 SFRP1 SFRP2 SFRP5 SFTPD SH2D1A SPMAP1 STYXL2

Gene list: mRNA_ASCL1_19796622
Study: PMID:19796622
